dTTP biosynthetic process
Pseudomonas aeruginosa PAO1, Gene Ontology annotations

The chemical reactions and pathways resulting in the formation of dTTP, deoxyribosylthymine triphosphate.

Identifier: GO:0006235
Synonyms: dTTP anabolism; dTTP biosynthesis; dTTP formation; dTTP synthesis
Parent terms: is a deoxyribonucleoside triphosphate biosynthetic process; is a pyrimidine deoxyribonucleoside triphosphate biosynthetic process; is a pyrimidine deoxyribonucleotide biosynthetic process; is a dTTP metabolic process
Aspect: biological process
Evidence codes: IBA biological aspect of ancestor; IEA electronic annotation

Genes annotated directly (3):
- thyA (thymidylate synthase): involved in, IEA
- tmk (thymidylate kinase): involved in, IBA; IEA
- PA3480 (deoxycytidine triphosphate deaminase): involved in, IBA
